Organism: Drosophila melanogaster
Source: Alliance of Genome Resources curated wild-type expression (part 2 of 3)

Genes expressed here, continued:
- Csl4: (embryonic stage 9, RNA in situ); (embryonic stage 10, RNA in situ); 2 more
- CSN6: (embryonic stage 7, RNA in situ); (embryonic stage 10, RNA in situ); 2 more
- csul: (embryonic stage 9, RNA in situ); (embryonic stage 12, RNA in situ); 2 more
- Cth: (embryonic stage 8, RNA in situ); (embryonic stage 7, RNA in situ)
- Ctps: (embryonic stage 10, RNA in situ); (embryonic stage 8, RNA in situ); 2 more
- Ctr9: (embryonic stage 7, RNA in situ); (embryonic stage 8, RNA in situ); 2 more
- CtsF: (embryonic stage 9, RNA in situ); (embryonic stage 8, RNA in situ); 2 more
- Cul1 (Cullin 1): (embryonic stage 7, RNA in situ); (embryonic stage 8, RNA in situ)
- cv-d: (embryonic stage 8, RNA in situ); (embryonic stage 9, RNA in situ); 2 more
- CycA: (embryonic stage 8, RNA in situ); (embryonic stage 10, RNA in situ); 2 more
- CycE: (embryonic stage 7, RNA in situ); (embryonic stage 8, RNA in situ)
- Cyp1: (embryonic stage 12, RNA in situ); (embryonic stage 11, RNA in situ)
- Cyp305a1: (embryonic stage 9, RNA in situ); (embryonic stage 8, RNA in situ); 2 more
- Cyp310a1: (embryonic stage 10, RNA in situ); (embryonic stage 8, RNA in situ); 2 more
- cyp33: (embryonic stage 12, RNA in situ); (embryonic stage 9, RNA in situ); 4 more
- Cys: (embryonic stage 8, RNA in situ); (embryonic stage 7, RNA in situ); 2 more
- Cyt-b5: (embryonic stage 7, RNA in situ); (embryonic stage 8, RNA in situ)
- Cyt-c1: (embryonic stage 7, RNA in situ); (embryonic stage 8, RNA in situ); 2 more
- DAAM: (embryonic stage 12, RNA in situ); (embryonic stage 8, RNA in situ); 4 more
- Dark: (embryonic stage 11, RNA in situ) PMID:10619022; (embryonic stage 11, RNA in situ); 2 more
- dbe: (embryonic stage 7, RNA in situ); (embryonic stage 10, RNA in situ); 2 more
- dco: (embryonic stage 9, RNA in situ); (embryonic stage 10, RNA in situ)
- Delta: (embryonic stage 8, RNA in situ); (embryonic stage 7, RNA in situ)
- Desat1: (embryonic stage 7, RNA in situ); (embryonic stage 11, RNA in situ); 4 more
- Dgat2: (embryonic stage 10, RNA in situ); (embryonic stage 9, RNA in situ)
- dind: (embryonic stage 11, RNA in situ); (embryonic stage 9, RNA in situ); 4 more
- Dip-C: (embryonic stage 7, RNA in situ); (embryonic stage 9, RNA in situ); 2 more
- Dlip3: (embryonic stage 8, RNA in situ); (embryonic stage 7, RNA in situ)
- dlp: (embryonic stage 10, RNA in situ); (embryonic stage 9, RNA in situ)
- dmrt11E: (embryonic stage 10, RNA in situ); (embryonic stage 11, RNA in situ); 2 more
- dock: (embryonic stage 10, RNA in situ); (embryonic stage 9, RNA in situ)
- Dp: (embryonic stage 10, RNA in situ); (embryonic stage 11, RNA in situ); 2 more
- Dp1: (embryonic stage 12, RNA in situ); (embryonic stage 11, RNA in situ); 2 more
- Dph1: (embryonic stage 8, RNA in situ); (embryonic stage 9, RNA in situ); 2 more
- Dph2: (embryonic stage 9, RNA in situ); (embryonic stage 8, RNA in situ); 4 more
- Drat: (embryonic stage 11, RNA in situ); (embryonic stage 9, RNA in situ); 4 more
- drk: (embryonic stage 8, RNA in situ); (embryonic stage 7, RNA in situ); 2 more
- drl: (embryonic stage 10, RNA in situ); (embryonic stage 9, RNA in situ)
- drongo: (embryonic stage 9, RNA in situ); (embryonic stage 10, RNA in situ)
- Dyrk2: (embryonic stage 12, RNA in situ); (embryonic stage 11, RNA in situ)
- Dyro: (embryonic stage 10, RNA in situ); (embryonic stage 7, RNA in situ); 2 more
- E(spl)m3-HLH: (embryonic stage 12, RNA in situ); (embryonic stage 11, RNA in situ)
- e(y)3: (embryonic stage 7, RNA in situ); (embryonic stage 8, RNA in situ)
- E(z): (embryonic stage 10, RNA in situ); (embryonic stage 9, RNA in situ); 2 more
- E2f2: (embryonic stage 11, RNA in situ); (embryonic stage 10, RNA in situ); 4 more
- ebd1: (embryonic stage 11, RNA in situ); (embryonic stage 12, RNA in situ)
- eEF1delta: (embryonic stage 10, RNA in situ); (embryonic stage 9, RNA in situ)
- Egfr (Epidermal growth factor receptor): (embryonic stage 8, RNA in situ); (embryonic stage 7, RNA in situ)
- egg: (embryonic stage 7, RNA in situ); (embryonic stage 9, RNA in situ); 2 more
- Egm (Enigma): (embryonic stage 8, RNA in situ); (embryonic stage 9, RNA in situ); 2 more
- eIF2D: (embryonic stage 11, RNA in situ); (embryonic stage 12, RNA in situ)
- eIF2γ: (embryonic stage 9, RNA in situ); (embryonic stage 7, RNA in situ); 4 more
- eIF3b: (embryonic stage 12, RNA in situ); (embryonic stage 10, RNA in situ); 4 more
- eIF3e: (embryonic stage 10, RNA in situ); (embryonic stage 12, RNA in situ); 4 more
- eIF3g1: (embryonic stage 10, RNA in situ); (embryonic stage 8, RNA in situ); 2 more
- eIF3j: (embryonic stage 7, RNA in situ); (embryonic stage 9, RNA in situ); 2 more
- eIF4EHP: (embryonic stage 12, RNA in situ); (embryonic stage 11, RNA in situ)
- eIF5: (embryonic stage 12, RNA in situ); (embryonic stage 11, RNA in situ)
- elm (ethanol sensitive with low memory): (embryonic stage 12, RNA in situ); (embryonic stage 10, RNA in situ); 2 more
- EloB: (embryonic stage 10, RNA in situ); (embryonic stage 8, RNA in situ); 4 more
- Elp3: (embryonic stage 9, RNA in situ); (embryonic stage 11, RNA in situ); 4 more
- Elp4: (embryonic stage 10, RNA in situ); (embryonic stage 9, RNA in situ)
- emb: (embryonic stage 11, RNA in situ); (embryonic stage 12, RNA in situ); 4 more
- emei: (embryonic stage 10, RNA in situ); (embryonic stage 7, RNA in situ); 2 more
- eRF3: (embryonic stage 12, RNA in situ); (embryonic stage 11, RNA in situ)
- ERp60: (embryonic stage 9, RNA in situ); (embryonic stage 10, RNA in situ)
- ewg: (embryonic stage 12, RNA in situ); (embryonic stage 11, RNA in situ)
- exd: (embryonic stage 9, RNA in situ); (embryonic stage 8, RNA in situ); 2 more
- eya: (embryonic stage 9, RNA in situ) PMID:19217429; (embryonic stage 8, RNA in situ) PMID:19217429; 2 more
- Fbxl7: (embryonic stage 7, RNA in situ); (embryonic stage 10, RNA in situ); 2 more
- feo: (embryonic stage 11, RNA in situ); (embryonic stage 9, RNA in situ); 2 more
- Fer1HCH: (embryonic stage 9, RNA in situ); (embryonic stage 10, RNA in situ); 2 more
- Fer2LCH (Ferritin 2 light chain homologue): (embryonic stage 10, RNA in situ); (embryonic stage 9, RNA in situ)
- Fkbp14: (embryonic stage 10, RNA in situ); (embryonic stage 9, RNA in situ); 2 more
- Fkbp39: (embryonic stage 7, RNA in situ); (embryonic stage 10, RNA in situ); 2 more
- Flacc: (embryonic stage 7, RNA in situ); (embryonic stage 10, RNA in situ); 2 more
- flfl: (embryonic stage 8, RNA in situ); (embryonic stage 7, RNA in situ)
- flr: (embryonic stage 12, RNA in situ); (embryonic stage 10, RNA in situ); 2 more
- fok: (embryonic stage 10, RNA in situ); (embryonic stage 9, RNA in situ)
- frj: (embryonic stage 8, RNA in situ); (embryonic stage 7, RNA in situ)
- FucTB: (embryonic stage 9, RNA in situ); (embryonic stage 10, RNA in situ); 2 more
- fz4: (embryonic stage 11, RNA in situ) PMID:11335117; (embryonic stage 12, RNA in situ) PMID:11335117
- Gabat: (embryonic stage 7, RNA in situ); (embryonic stage 8, RNA in situ)
- Galphaq: (embryonic stage 10, RNA in situ); (embryonic stage 9, RNA in situ)
- Gapdh1: (embryonic stage 9, RNA in situ); (embryonic stage 12, RNA in situ); 2 more
- Gar1: (embryonic stage 12, RNA in situ); (embryonic stage 11, RNA in situ)
- gb: (embryonic stage 9, RNA in situ); (embryonic stage 7, RNA in situ); 2 more
- Gbs-70E: (embryonic stage 9, RNA in situ); (embryonic stage 8, RNA in situ); 2 more
- gcm: (embryonic stage 5, RNA in situ) PMID:17091489; (embryonic stage, RNA in situ) PMID:9356176; 30 more
- gcm2: (early extended germ band stage, RNA in situ) PMID:12167411; (embryonic stage 6, RNA in situ) PMID:12167411; 13 more
- Gcn5: (embryonic stage 8, RNA in situ); (embryonic stage 10, RNA in situ); 2 more
- Gcna: (embryonic stage 7, RNA in situ); (embryonic stage 8, RNA in situ)
- GCS2alpha: (embryonic stage 7, RNA in situ); (embryonic stage 10, RNA in situ); 2 more
- Gdh: (embryonic stage 10, RNA in situ) PMID:10992165; (embryonic stage 10, RNA in situ); 7 more
- GEFmeso: (embryonic stage 7, RNA in situ); (embryonic stage 8, RNA in situ)
- gem: (embryonic stage 8, RNA in situ); (embryonic stage 7, RNA in situ)
- Gen: (embryonic stage 10, RNA in situ); (embryonic stage 9, RNA in situ)
- Gfat2 (Glutamine:fructose-6-phosphate aminotransferase 2): (embryonic stage 9, RNA in situ); (embryonic stage 7, RNA in situ); 2 more
- GILT3: (embryonic stage 10, RNA in situ); (embryonic stage 9, RNA in situ)
- GlcAT-P: (embryonic stage 8, RNA in situ); (embryonic stage 10, RNA in situ); 2 more
- Glos: (embryonic stage 7, RNA in situ); (embryonic stage 8, RNA in situ); 2 more
- Glut4EF: (embryonic stage 10, RNA in situ); (embryonic stage 8, RNA in situ); 2 more
- GlyRS: (embryonic stage 12, RNA in situ); (embryonic stage 11, RNA in situ)
- Glys: (embryonic stage 7, RNA in situ); (embryonic stage 8, RNA in situ)
- Gmppa: (embryonic stage 9, RNA in situ); (embryonic stage 10, RNA in situ)
- grim (grim): (embryonic stage 7, RNA in situ); (embryonic stage 8, RNA in situ)
- Grp170: (embryonic stage 8, RNA in situ); (embryonic stage 7, RNA in situ)
- GstS1: (embryonic stage 7, RNA in situ); (embryonic stage 8, RNA in situ)
- GstZ1: (embryonic stage 11, RNA in situ); (embryonic stage 10, RNA in situ); 4 more
- gt: (embryonic stage 8, RNA in situ); (embryonic stage 7, RNA in situ); 2 more
- gukh: (embryonic stage 7, RNA in situ); (embryonic stage 8, RNA in situ)
- Hacd2: (embryonic stage 8, RNA in situ); (embryonic stage 7, RNA in situ)
- Hacl: (embryonic stage 9, RNA in situ); (embryonic stage 10, RNA in situ)
- hang: (embryonic stage 10, RNA in situ); (embryonic stage 9, RNA in situ); 2 more
- HBS1: (embryonic stage 10, RNA in situ); (embryonic stage 9, RNA in situ); 2 more
- hd: (embryonic stage 7, RNA in situ); (embryonic stage 8, RNA in situ)
- heix: (embryonic stage 12, immunohistochemistry) PMID:25530181; (embryonic stage 13, immunohistochemistry) PMID:25530181; 5 more
- Hel89B: (embryonic stage 7, RNA in situ); (embryonic stage 8, RNA in situ)
- hfw: (embryonic stage 11, RNA in situ); (embryonic stage 12, RNA in situ)
- Him: (embryonic stage 9, RNA in situ); (embryonic stage 10, RNA in situ)
- how: (embryonic stage 11, RNA in situ); (embryonic stage 7, RNA in situ); 6 more
- Hpf1: (embryonic stage 10, RNA in situ); (embryonic stage 9, RNA in situ)
- Hsdl2: (embryonic stage 11, RNA in situ); (embryonic stage 9, RNA in situ); 4 more
- Hsp60A: (embryonic stage 11, RNA in situ); (embryonic stage 12, RNA in situ)
- hth: (embryonic stage 7, RNA in situ); (embryonic stage 8, RNA in situ)
- htk: (embryonic stage 7, RNA in situ); (embryonic stage 10, RNA in situ); 4 more
- htl: (embryonic stage 9, RNA in situ) PMID:8330538; (embryonic stage 9, RNA in situ); 4 more
- Ibf1: (embryonic stage 12, RNA in situ); (embryonic stage 11, RNA in situ); 2 more
- Ibf2: (embryonic stage 8, RNA in situ); (embryonic stage 10, RNA in situ); 2 more
- Idgf2: (embryonic stage 8, RNA in situ); (embryonic stage 9, RNA in situ); 2 more
- Idgf4: (embryonic stage 9, RNA in situ); (embryonic stage 8, RNA in situ); 2 more
- Idgf6: (embryonic stage 9, RNA in situ); (embryonic stage 10, RNA in situ)
- Idh3b: (embryonic stage 12, RNA in situ); (embryonic stage 11, RNA in situ)
- ifc: (embryonic stage 10, RNA in situ); (embryonic stage 9, RNA in situ)
- IleRS: (embryonic stage 12, RNA in situ); (embryonic stage 7, RNA in situ); 4 more
- Ilp4: (embryonic stage 7, RNA in situ); (embryonic stage 10, RNA in situ); 2 more
- indra: (embryonic stage 9, RNA in situ); (embryonic stage 10, RNA in situ)
- insc: (embryonic stage 10, RNA in situ); (embryonic stage 8, RNA in situ); 2 more
- IntS4 (Integrator 4): (embryonic stage 10, RNA in situ); (embryonic stage 9, RNA in situ)
- Ip259: (embryonic stage 8, RNA in situ); (embryonic stage 10, RNA in situ); 2 more
- IP3K2: (embryonic stage 10, RNA in situ); (embryonic stage 9, RNA in situ); 2 more
- Itpr (Inositol 1,4,5,-trisphosphate receptor): (embryonic stage 13, immunohistochemistry) PMID:7556937; (embryonic stage 12, immunohistochemistry) PMID:7556937; 9 more
- jing: (embryonic stage 11, RNA in situ); (embryonic stage 8, RNA in situ); 4 more
- Jupiter: (embryonic stage 12, RNA in situ); (embryonic stage 11, RNA in situ)
- kay: (embryonic stage 9, RNA in situ); (embryonic stage 10, RNA in situ)
- Kaz-m1: (embryonic stage 10, RNA in situ); (embryonic stage 9, RNA in situ)
- kcc: (embryonic stage 11, RNA in situ); (embryonic stage 12, RNA in situ)
- Kdm4A: (embryonic stage 7, RNA in situ); (embryonic stage 8, RNA in situ)
- Keap1: (embryonic stage 7, RNA in situ); (embryonic stage 9, RNA in situ); 2 more
- kermit: (embryonic stage 8, RNA in situ); (embryonic stage 9, RNA in situ); 2 more
- Klp3A: (embryonic stage 10, RNA in situ); (embryonic stage 8, RNA in situ); 2 more
- kmr: (embryonic stage 10, RNA in situ); (embryonic stage 9, RNA in situ)
- kn: (embryonic stage 10, RNA in situ); (embryonic stage 12, RNA in situ); 5 more
- kni: (embryonic stage 7, RNA in situ); (embryonic stage 8, RNA in situ)
- knrl: (embryonic stage 7, RNA in situ); (embryonic stage 10, RNA in situ); 2 more
- koi: (embryonic stage 11, RNA in situ); (embryonic stage 10, RNA in situ); 4 more
- kon: (embryonic stage 11, RNA in situ); (embryonic stage 12, RNA in situ)
- kri: (embryonic stage 9, RNA in situ); (embryonic stage 7, RNA in situ); 2 more
- KrT95D (Krueppel target at 95D): (embryonic stage 12, RNA in situ); (embryonic stage 11, RNA in situ)
- ktub: (embryonic stage 7, RNA in situ); (embryonic stage 8, RNA in situ)
- kuk: (embryonic stage 7, RNA in situ); (embryonic stage 8, RNA in situ)
- l(1)G0320 (lethal (1) G0320): (embryonic stage 9, RNA in situ); (embryonic stage 10, RNA in situ)
- l(2)05287: (embryonic stage 8, RNA in situ); (embryonic stage 7, RNA in situ)
- l(2)05714: (embryonic stage 7, RNA in situ); (embryonic stage 11, RNA in situ); 4 more
- l(2)09851: (embryonic stage 9, RNA in situ); (embryonic stage 10, RNA in situ); 2 more
- l(2)34Fd: (embryonic stage 9, RNA in situ); (embryonic stage 8, RNA in situ); 4 more
- l(2)37Cb: (embryonic stage 9, RNA in situ); (embryonic stage 10, RNA in situ); 2 more
- l(2)k01209: (embryonic stage 10, RNA in situ); (embryonic stage 7, RNA in situ); 2 more
- l(2)k09913: (embryonic stage 9, RNA in situ); (embryonic stage 8, RNA in situ); 2 more
- l(3)04053: (embryonic stage 7, RNA in situ); (embryonic stage 8, RNA in situ)
- l(3)05822: (embryonic stage 10, RNA in situ); (embryonic stage 9, RNA in situ); 2 more
- l(3)07882: (embryonic stage 9, RNA in situ); (embryonic stage 7, RNA in situ); 4 more
- l(3)neo38 (lethal (3) neo38): (embryonic stage 8, RNA in situ); (embryonic stage 10, RNA in situ); 4 more
- La (La autoantigen-like): (embryonic stage 8, RNA in situ); (embryonic stage 7, RNA in situ); 2 more
- LanA: (embryonic stage 10, RNA in situ); (embryonic stage 12, RNA in situ) PMID:1425586; 4 more
- LanB1: (embryonic stage 11, RNA in situ) PMID:1425586; (embryonic stage 12, RNA in situ) PMID:1425586
- LanB2 (Laminin B2): (embryonic stage 12, RNA in situ) PMID:1425586; (embryonic stage 11, RNA in situ) PMID:1425586
- larp: (embryonic stage 9, RNA in situ); (embryonic stage 10, RNA in situ)
- Ldh: (embryonic stage 11, RNA in situ); (embryonic stage 12, RNA in situ)
- Lime (Linking immunity and metabolism): (embryonic stage 11, RNA in situ); (embryonic stage 10, RNA in situ); 2 more
- Lint-O: (embryonic stage 10, RNA in situ); (embryonic stage 9, RNA in situ); 2 more
- LManII: (embryonic stage 10, RNA in situ); (embryonic stage 9, RNA in situ)
- lmd: (embryonic stage 9, RNA in situ); (embryonic stage 10, RNA in situ)
- Lon: (embryonic stage 12, RNA in situ); (embryonic stage 11, RNA in situ)
- loqs: (embryonic stage 12, RNA in situ); (embryonic stage 11, RNA in situ)
- Lrch: (embryonic stage 9, RNA in situ); (embryonic stage 10, RNA in situ)
- LSm-4: (embryonic stage 9, RNA in situ); (embryonic stage 10, RNA in situ)
- LSm3: (embryonic stage 9, RNA in situ); (embryonic stage 8, RNA in situ); 4 more
- ltl: (embryonic stage 7, RNA in situ); (embryonic stage 10, RNA in situ); 4 more
- M1BP: (embryonic stage 8, RNA in situ); (embryonic stage 7, RNA in situ); 2 more
- mAcon1: (embryonic stage 7, RNA in situ); (embryonic stage 8, RNA in situ)
- Mad1: (embryonic stage 10, RNA in situ); (embryonic stage 12, RNA in situ); 4 more
- mad2: (embryonic stage 8, RNA in situ); (embryonic stage 10, RNA in situ); 2 more
- mael: (embryonic stage 9, RNA in situ); (embryonic stage 8, RNA in situ); 2 more
- Map205: (embryonic stage 9, RNA in situ); (embryonic stage 10, RNA in situ)
- mars: (embryonic stage 10, RNA in situ); (embryonic stage 9, RNA in situ)
- mask: (embryonic stage 10, RNA in situ); (embryonic stage 7, RNA in situ); 4 more
- Max: (embryonic stage 10, RNA in situ); (embryonic stage 9, RNA in situ)
- mbc: (embryonic stage 9, RNA in situ); (embryonic stage 7, RNA in situ); 2 more
- Mcad: (embryonic stage 9, RNA in situ); (embryonic stage 10, RNA in situ)
- Mcm2: (embryonic stage 9, RNA in situ); (embryonic stage 10, RNA in situ); 2 more
- Mcm3: (embryonic stage 8, RNA in situ); (embryonic stage 7, RNA in situ)
- Mdr49: (embryonic stage 8, RNA in situ); (embryonic stage 7, RNA in situ)
- MED17: (embryonic stage 7, RNA in situ); (embryonic stage 8, RNA in situ)
- Mef2 (Myocyte enhancer factor 2): (late extended germ band stage, immunohistochemistry) PMID:7839146; (embryonic stage 17, immunohistochemistry) PMID:7839146; 12 more
- mEFG1 (mitochondrial translation elongation factor G 1): (embryonic stage 7, RNA in situ); (embryonic stage 12, RNA in situ); 4 more
- Meics: (embryonic stage 11, RNA in situ); (embryonic stage 12, RNA in situ)
- Mes2: (embryonic stage 9, RNA in situ); (embryonic stage 7, RNA in situ); 2 more
- meso18E: (embryonic stage 9, RNA in situ); (embryonic stage 10, RNA in situ)
- MESR3: (embryonic stage 10, RNA in situ); (embryonic stage 8, RNA in situ); 2 more
- MESR4 (Misexpression suppressor of ras 4): (embryonic stage 11, RNA in situ); (embryonic stage 12, RNA in situ)
- mew (multiple edematous wings): (embryonic stage 12, RNA in situ); (embryonic stage 11, RNA in situ)
- MFS12: (embryonic stage 7, RNA in situ); (embryonic stage 10, RNA in situ); 2 more
- Mhcl: (embryonic stage 12, RNA in situ); (embryonic stage 11, RNA in situ)
- mib2: (embryonic stage 7, RNA in situ); (embryonic stage 8, RNA in situ); 2 more
- MICU1: (embryonic stage 7, RNA in situ); (embryonic stage 8, RNA in situ); 2 more
- milt: (embryonic stage 9, RNA in situ); (embryonic stage 7, RNA in situ); 2 more
- miple2: (embryonic stage 8, RNA in situ); (embryonic stage 7, RNA in situ); 2 more
- mir-1: (embryonic stage 11, RNA in situ) PMID:16166373
- Miro: (embryonic stage 10, RNA in situ); (embryonic stage 9, RNA in situ)
- Mitofilin: (embryonic stage 12, RNA in situ); (embryonic stage 11, RNA in situ)
- Mkk4 (MAP kinase kinase 4): (embryonic stage 10, RNA in situ); (embryonic stage 9, RNA in situ); 2 more
- Mms19: (embryonic stage 11, RNA in situ); (embryonic stage 12, RNA in situ)
- mod (modulo): (embryonic stage 15, protein expression) PMID:1425581
- mod(mdg4): (embryonic stage 12, RNA in situ); (embryonic stage 11, RNA in situ)
- Mondo: (embryonic stage 8, RNA in situ); (embryonic stage 7, RNA in situ)
- moody: (embryonic stage 10, RNA in situ); (embryonic stage 9, RNA in situ)
- mor: (embryonic stage 8, RNA in situ); (embryonic stage 7, RNA in situ); 4 more
- Mpcp2: (embryonic stage 12, RNA in situ); (embryonic stage 11, RNA in situ)
- mRpL12: (embryonic stage 11, RNA in situ); (embryonic stage 12, RNA in situ)
- mRpL2: (embryonic stage 7, RNA in situ); (embryonic stage 9, RNA in situ); 4 more
- mRpL22: (embryonic stage 9, RNA in situ); (embryonic stage 10, RNA in situ)
- mRpL37: (embryonic stage 7, RNA in situ); (embryonic stage 9, RNA in situ); 2 more
- mRpL39: (embryonic stage 11, RNA in situ); (embryonic stage 8, RNA in situ); 4 more
- mRpL45: (embryonic stage 9, RNA in situ); (embryonic stage 10, RNA in situ)
- mRpL48: (embryonic stage 9, RNA in situ); (embryonic stage 10, RNA in situ)
- mRpL51: (embryonic stage 10, RNA in situ); (embryonic stage 9, RNA in situ); 4 more
- mRpS10: (embryonic stage 11, RNA in situ); (embryonic stage 12, RNA in situ)
- mRpS14: (embryonic stage 10, RNA in situ); (embryonic stage 9, RNA in situ)
- mRpS26: (embryonic stage 7, RNA in situ); (embryonic stage 8, RNA in situ)
- mRpS31 (mitochondrial ribosomal protein S31): (embryonic stage 12, RNA in situ); (embryonic stage 11, RNA in situ)
- mRpS7: (embryonic stage 12, RNA in situ); (embryonic stage 7, RNA in situ); 4 more
- msk: (embryonic stage 9, RNA in situ); (embryonic stage 8, RNA in situ); 2 more
- mtd: (embryonic stage 8, RNA in situ); (embryonic stage 7, RNA in situ); 2 more
- Muted: (embryonic stage 8, RNA in situ); (embryonic stage 11, RNA in situ); 4 more
- Mvk: (embryonic stage 11, RNA in situ); (embryonic stage 12, RNA in situ)
- Mvl: (embryonic stage 9, RNA in situ); (embryonic stage 10, RNA in situ)
- Myc: (embryonic stage 8, RNA in situ); (embryonic stage 10, RNA in situ); 2 more
- Naa35: (embryonic stage 11, RNA in situ); (embryonic stage 12, RNA in situ)
- nAChRalpha2: (embryonic stage 10, RNA in situ); (embryonic stage 9, RNA in situ)
- Nak: (embryonic stage 7, RNA in situ); (embryonic stage 8, RNA in situ)
- NaPi-III: (embryonic stage 8, RNA in situ); (embryonic stage 7, RNA in situ)
- Nasp: (embryonic stage 7, RNA in situ); (embryonic stage 8, RNA in situ); 2 more
- nclb: (embryonic stage 12, RNA in situ); (embryonic stage 11, RNA in situ); 2 more
- ND-15 (NADH dehydrogenase (ubiquinone) 15 kDa subunit): (embryonic stage 10, RNA in situ); (embryonic stage 8, RNA in situ); 2 more
- ND-19: (embryonic stage 12, RNA in situ); (embryonic stage 11, RNA in situ)
- ND-24: (embryonic stage 10, RNA in situ); (embryonic stage 7, RNA in situ); 4 more
- ND-30: (embryonic stage 10, RNA in situ); (embryonic stage 9, RNA in situ)
- ND-39: (embryonic stage 11, RNA in situ); (embryonic stage 9, RNA in situ); 2 more
- ND-42: (embryonic stage 12, RNA in situ); (embryonic stage 11, RNA in situ); 4 more
- ND-51: (embryonic stage 11, RNA in situ); (embryonic stage 12, RNA in situ)
- ND-75: (embryonic stage 12, RNA in situ); (embryonic stage 11, RNA in situ)
- ND-ASHI: (embryonic stage 12, RNA in situ); (embryonic stage 10, RNA in situ); 4 more
- ND-B22: (embryonic stage 12, RNA in situ); (embryonic stage 11, RNA in situ)
- ND-PDSW: (embryonic stage 8, RNA in situ); (embryonic stage 7, RNA in situ)
- ND-SGDH: (embryonic stage 9, RNA in situ); (embryonic stage 7, RNA in situ); 2 more
- Ndae1: (embryonic stage 8, RNA in situ); (embryonic stage 7, RNA in situ)
- Ndg: (embryonic stage 11, RNA in situ); (embryonic stage 12, RNA in situ)
- Neb-cGP: (embryonic stage 7, RNA in situ); (embryonic stage 11, RNA in situ); 4 more
- nebu: (embryonic stage 9, RNA in situ); (embryonic stage 10, RNA in situ)
- Nek2: (embryonic stage 9, RNA in situ); (embryonic stage 10, RNA in situ); 2 more
- nemy: (embryonic stage 9, RNA in situ); (embryonic stage 10, RNA in situ)
- nero: (embryonic stage 9, RNA in situ); (embryonic stage 8, RNA in situ); 4 more
- net: (embryonic stage 10, RNA in situ); (embryonic stage 9, RNA in situ); 4 more
- NetA: (embryonic stage 8, RNA in situ); (embryonic stage 9, RNA in situ); 2 more
- NetB: (embryonic stage 8, RNA in situ); (embryonic stage 7, RNA in situ)
- neur: (embryonic stage 8, RNA in situ); (embryonic stage 7, RNA in situ)
- Nhe2: (embryonic stage 8, RNA in situ); (embryonic stage 7, RNA in situ); 2 more
- NHP2: (embryonic stage 12, RNA in situ); (embryonic stage 9, RNA in situ); 2 more
- NimC4: (embryonic stage 12, RNA in situ); (embryonic stage 9, RNA in situ); 2 more
- NK7.1: (embryonic stage 12, RNA in situ); (embryonic stage 11, RNA in situ)
- Nmt (N-myristoyl transferase): (embryonic stage 10, RNA in situ); (embryonic stage 7, RNA in situ); 2 more
- Noc1: (embryonic stage 12, RNA in situ); (embryonic stage 11, RNA in situ)
- Noc2: (embryonic stage 11, RNA in situ); (embryonic stage 12, RNA in situ)
- nod: (embryonic stage 8, RNA in situ); (embryonic stage 7, RNA in situ); 2 more
- Non3: (embryonic stage 7, RNA in situ); (embryonic stage 10, RNA in situ); 2 more
- nop5: (embryonic stage 9, RNA in situ); (embryonic stage 7, RNA in situ); 2 more

Structure: head mesoderm
Anterior region of mesoderm that forms a vertical plate beside the anterior midgut rudiment (Campos Ortega and Hartenstein, 1997). After its initial ingression during ventral furrow formation, it continues to recruit cells from the surface of the embryo until the end of stage 10 (Campos Ortega and Hartenstein, 1997). It gives rise to the pharyngeal musculature, hemocytes, the corpus cardiacum and the visceral muscle of the esophagus (Campos Ortega and Hartenstein, 1997; de Velasco et al., 2006).
Identifier: FBbt:00000127
Synonyms: hms; procephalic mesoderm
Parent terms: is a developing embryonic structure; is a primordium; part of mesoderm
Child terms with annotated genes: embryonic hemocyte primordium (136); embryonic hemocyte anlage (3); dorsal pharyngeal muscle anlage (1)
